NONHSAG048207
Homo sapiens, miEAA, NPInter precursor

microRNAs (5):
hsa-mir-194-2, hsa-mir-196a-2, hsa-mir-30c-1, hsa-mir-6807, hsa-mir-98
